# portal hypertension

Organism: Caenorhabditis elegans
Source: Alliance of Genome Resources disease annotations
Evidence codes: IEA electronic annotation

Abnormal increase of resistance to blood flow within the hepatic PORTAL SYSTEM, frequently seen in LIVER CIRRHOSIS and conditions with obstruction of the PORTAL VEIN.

Associated genes (42):
- hsp-90 (Heat shock protein 90): marker via orthology, IEA based on Hsp90aa1 (Rno)
- asp-18 (Peptidase A1 domain-containing protein): implicated via orthology, IEA based on REN (Hsa)
- basl-1 (Aromatic-L-amino-acid decarboxylase): marker via orthology, IEA based on Ddc (Rno)
- F15E6.6 (Xanthine dehydrogenase): marker via orthology, IEA based on Xdh (Rno)
- asp-1 (Aspartic protease 1): implicated via orthology, IEA based on REN (Hsa)
- gad-3 (putative aldehyde oxidase gad-3): marker via orthology, IEA based on Xdh (Rno)
- cat-4 (GTP cyclohydrolase 1): marker via orthology, IEA based on Gch1 (Rno)
- asp-15 (Peptidase A1 domain-containing protein): implicated via orthology, IEA based on REN (Hsa)
- arr-1 (Beta-arrestin arr-1): marker via orthology, IEA based on ARRB2 (Hsa), Arrb2 (Rno)
- cpb-1 (Cytoplasmic polyadenylation element-binding protein 1): marker via orthology, IEA based on CPEB4 (Hsa)
- cpb-2 (Cytoplasmic polyadenylation element-binding protein 2): marker via orthology, IEA based on CPEB4 (Hsa)
- nhr-159 (NR LBD domain-containing protein;Nuclear Hormone Receptor family): implicated via orthology, IEA based on Nr1h4 (Rno)
- ensh-1 (Fibrinogen C-terminal domain-containing protein): implicated via orthology, IEA based on Angpt2 (Rno)
- asp-3 (Aspartic protease 3): implicated via orthology, IEA based on REN (Hsa)
- asp-12 (Peptidase A1 domain-containing protein): implicated via orthology, IEA based on REN (Hsa)
- asp-4 (Aspartic protease 4): implicated via orthology, IEA based on REN (Hsa)
- mks-3 (Meckelin): implicated via orthology, IEA based on TMEM67 (Hsa)
- tpa-1 (Protein kinase C-like 1): marker via orthology, IEA based on PRKCD (Hsa)
- mpk-1 (Mitogen-activated protein kinase mpk-1): implicated via orthology, IEA based on Mapk1 (Rno)
- nhr-189 (Nuclear Hormone Receptor family): implicated via orthology, IEA based on Nr1h4 (Rno)
- aap-1 (SH2 domain-containing protein): implicated via orthology, IEA based on Pik3r1 (Rno)
- asp-5 (Peptidase A1 domain-containing protein): implicated via orthology, IEA based on REN (Hsa)
- tbh-1 (Tyramine beta-hydroxylase): marker via orthology, IEA based on Dbh (Rno)
- asp-7 (Peptidase A1 domain-containing protein): implicated via orthology, IEA based on REN (Hsa)
- ntr-2 (Nematocin receptor 2): marker via orthology, IEA based on AVPR1A (Hsa)
- xdh-1 (xanthine dehydrogenase): marker via orthology, IEA based on Xdh (Rno)
- grk-2 (G protein-coupled receptor kinase 2): marker via orthology, IEA based on Grk2 (Rno)
- bas-1 (Aromatic-L-amino-acid decarboxylase): marker via orthology, IEA based on Ddc (Rno)
- ntr-1 (G-protein coupled receptors family 1 profile domain-containing protein;Nematocin receptor 1): marker via orthology, IEA based on AVPR1A (Hsa)
- nhr-188 (Nuclear Hormone Receptor family): implicated via orthology, IEA based on Nr1h4 (Rno)
- egl-15 (Myoblast growth factor receptor egl-15;receptor protein-tyrosine kinase): marker via orthology, IEA based on Fgfr2 (Rno)
- asp-16 (Peptidase A1 domain-containing protein): implicated via orthology, IEA based on REN (Hsa)
- let-363 (Target of rapamycin homolog): implicated via orthology, IEA based on Mtor (Rno)
- nhr-253 (Nuclear Hormone Receptor family): implicated via orthology, IEA based on Nr1h4 (Rno)
- asp-17 (Aspartic protease 17): implicated via orthology, IEA based on REN (Hsa)
- cri-2 (Putative metalloproteinase inhibitor tag-225): implicated via orthology, IEA based on Timp2 (Rno)
- timp-1 (NTR domain-containing protein): implicated via orthology, IEA based on Timp2 (Rno)
- cpb-3 (Cytoplasmic polyadenylation element-binding protein 3): marker via orthology, IEA based on Cpeb1 (Rno)
- cat-2 (Biopterin-dependent aromatic amino acid hydroxylase family profile domain-containing protein;Tyrosine 3-monooxygenase): marker via orthology, IEA based on Th (Rno)
- tdc-1 (Tyrosine decarboxylase): marker via orthology, IEA based on Ddc (Rno)
- sex-1 (Steroid hormone receptor family member cnr14): marker via orthology, IEA based on Nr1d1 (Rno)
- daf-18 (Phosphatidylinositol 3,4,5-trisphosphate 3-phosphatase and dual-specificity protein phosphatase daf-18): implicated via orthology, IEA based on Pten (Rno)

Identifier: DOID:10762
Synonyms: Cruveilhier Baumgarten Syndrome; NCPH
Parent terms: is a hepatic vascular disease
